Transcription factor: ZNF680 (zinc finger protein 680)
Species: Homo sapiens
Database: ChEA3 tissue library, breast
Content: genes co-expressed with the factor in samples of this tissue

Co-expressed genes (300):
ZNF138, ZNF254, SPOPL, ZBTB41, SP3, ZNF107, ZNF24, EXOC6, PLEKHF2, PDIK1L, ZMYND11, ZMYM2, PPP6R3, PGGT1B, ZNF92, STAM2, ZNF736, DMXL1, SPICE1, ZFP62, CAND1, ATAD2B, ARID2, SUCO, RALGAPA1,
MIER3, DMXL2, MED13, LRBA, MATR3, ZNF322, CLTC, STRBP, TBK1, GPR160, KMT5B, SNX4, NUDT12, HECTD1, HLTF, ERI2, IDE, MAP4K3, CCNT2, TOP2B, CCDC170, BRWD1, ZNF148, XBP1, SCAF8,
DICER1, SF3B1, TRPM7, DCP2, AFTPH, PPM1A, EPB41L5, DHX40, RBM12B, MARCHF7, CHD6, MON2, CRNKL1, PRKAR1A, OXR1, RBAK, ZNF12, ARHGAP12, NRIP1, UBR3, MBTD1, LRRC1, AP1G1, KIAA0232, ZC3H11A,
WAPL, ZNF140, FOXA1, DDX6, UBR5, PPM1H, ATG2B, BIRC6, ZNF443, GPD2, LMBRD2, ZNF518A, ARPP19, MAP3K2, HACD3, MYO5C, DCPH1, GPD1L, APPBP2, ESR1, SP1, AGGF1, COG3, ZNF525, ZNF627,
CERS6, MIB1, CPSF6, CMTR2, GPHRB, STAG1, NEBL, STYX, COIL, SNX13, CTPS2, ALMS1, SCAMP1, HOOK1, MAP3K1, DPY19L4, MYEF2, NBN, USP32, GRHL2, ZNF252P, RAB22A, ZBTB6, BCLAF1, PDS5A,
ERBB4, ZNF664, FEM1B, ZNF260, RPS6KB1, SLC39A9, PTBP3, ARFGEF1, CCDC117, ATOSA, ZNF91, ZFYVE16, SCYL2, FNIP1, ATXN7L3B, HAPSTR1, ZNF84, FANCM, RBM27, AP1AR, USP34, ZNF510, HEATR5B, DLG3, TLK2,
TRPS1, USP37, GNA13, HMGN1, ZNF845, TDRD5, RABEP1, MYB, ATP6V1G1, TTC39A, ANKRD46, RPE, DNAJC13, ZBED6, ARFGEF2, INTS2, TOGARAM1, VPS45, ZNF572, BRIP1, CPNE3, AAGAB, KDM5B, ANKRD18EP, NBEA,
SOCS4, MGAT4A, TRIQK, TADA1, ZNF823, TRIM37, PRELID3B, ARL5A, SYNJ2BP, SENP6, RALGPS2, ZNF217, GPBP1, SUDS3, ZNF681, WDR5B, CSDE1, KLHL28, UBE4A, ANKIB1, PCMTD2, HELZ, TXNDC16, TBC1D30, ZDHHC20,
ARFIP1, ARFGEF3, RNF139, CCNT1, CDYL2, LRRC37A16P, KCTD3, PAPOLA, MSI2, GOLGA5, SMIM14, PANK3, PEX1, SIKE1, ZBTB26, MRFAP1L1, PTPN4, INPP4B, LTN1, ZBTB1, PATJ, ZBTB37, CADPS2, LNX2, ICA1,
FAM199X, RANBP2, CSNK1A1, SNX14, SPPL2A, NRAS, NSD1, SEC22B, TOPBP1, ZDHHC21, EPCAM, MTMR4, SLC38A1, CREB1, CIPC, PPP4R2, MCCC2, LYPLA1, FREM2, TUBD1, PUM2, ZNF33A, OCLN, CEP350, ZBTB10,
TRAPPC6B, LRRC58, ST8SIA6, LEO1, SRSF1, TRIM60P18, TAF9B, ATP6V1A, IREB2, ZNF484, SLC9A2, RNF13, SIX4, ATR, TBC1D9, SLC35F5, PPP1R15B, STX17, ACAP2, USP7, FAM120AOS, PEX13, RAB6C, ERCC6L2, POF1B,
COMMD10, AQR, COPB2, INTS8, ZNF239, DCUN1D1, PDS5B, NCOA3, TMED10, RP11-382A20.3, GAPVD1, ZNF816, H1-3, CDC50B, RNFT1, AP4E1, TWF1, FUBP1, TC2N, ZNF43, SLC35A1, SETD3, SHTN1, NOL11, RELCH
